# Coffin-Siris syndrome 11

Organism: Xenopus laevis
Source: Alliance of Genome Resources disease annotations
Evidence codes: IEA electronic annotation

A Coffin-Siris syndrome characterized by global developmental delay and impaired intellectual development associated with hypotonia, feeding difficulties, and variable dysmorphic features that has material basis in heterozygous mutation in the SMARCD1 gene on chromosome 12q13.12.

Associated genes (2):
- smarcd1.L (SWI/SNF related BAF chromatin remodeling complex subunit D1 L homeolog): implicated via orthology, IEA based on SMARCD1 (Hsa)
- smarcd1.S (SWI/SNF related BAF chromatin remodeling complex subunit D1 S homeolog): implicated via orthology, IEA based on SMARCD1 (Hsa)

Identifier: DOID:0112372
Synonyms: CSS11
Parent terms: is a Coffin-Siris syndrome
